Compound: alfuzosin
Species: Homo sapiens
Database: DSigDB
Evidence: ChEMBL activity

Targets (3):
- HSD17B10 (hydroxysteroid 17-beta dehydrogenase 10): Potency 25118.9 nM
- GAA (alpha glucosidase): Potency 35481.3 nM
- EHMT2 (euchromatic histone lysine methyltransferase 2): Potency 11220.2 nM
